cytoskeletal protein binding
Candida tropicalis MYA-3404, Gene Ontology annotations

Binding to a protein component of a cytoskeleton (actin, microtubule, or intermediate filament cytoskeleton).

Identifier: GO:0008092
Parent terms: is a protein binding
Child terms with annotated genes: actin binding (17); tubulin binding (6); myosin binding (1)
Aspect: molecular function
Evidence codes: IEA electronic annotation

Genes annotated directly: enables, IEA (4):
SLA1 BNR1 IQG1 BNI1

Further genes annotated to more specific terms (22):
- ABP1 (Abp1p)
- ARC40 (Arc40p)
- ARP3 (actin-related protein 3)
- ASE1 (Ase1p)
- CTRG_00235 (F-actin-capping protein subunit beta)
- CTRG_00529 (uncharacterized protein)
- CTRG_00965 (uncharacterized protein)
- CTRG_01894 (uncharacterized protein)
- CTRG_04117 (microtubule-binding protein)
- DAD2 (Dad2p)
- KEM1 (chromatin-binding exonuclease)
- KIP3 (tubulin-dependent ATPase)
- MYO2 (myosin 2)
- MYO5 (myosin 5)
- PAN1 (Pan1p)
- PFY1 (profilin)
- RAT1 (ssRNA exonuclease)
- SAC6 (fimbrin)
- SLA2 (Sla2p)
- SRV2 (adenylate cyclase-binding protein)
- VRP1 (Vrp1p)
- WAL1 (actin-binding protein)
